Set: PMC9538974-JCB 202111137 TableS3.xlsx-AD16 EX527 Down Genes GO BP-Unnamed 18
Species: Homo sapiens
Database: Enrichr library Rummagene signatures
Study: PMC9538974
Set type: gene sets mined from supplementary tables of open-access papers
Resource: https://rummagene.com/

Labelled down (17):
PID1, CAV2, RBP4, SNAI2, HGF, PSME3, APOD, HMGCR, GPD1, PSME1, GPX4, PRKCE, OXCT1, DGAT2, STAR, ADIPOQ, RDH14
